# MP_DECREASED_CERAMIDE_LEVEL

Organism: Mus musculus
Source: MSigDB 2026.2.Mm, Mammalian Phenotype Ontology

decreased concentrations of ceramide

Members (5):
Degs2 Nipal4 Tecr Cyp4f39 Pklr

Exact source: MP:0020583
